Organism: Nakaseomyces glabratus CBS 138
Source: Gene Ontology annotations
Aspect: biological process
Evidence codes: IEA electronic annotation

Genes annotated directly (2):
- CAGL0J01980g: acts upstream of or within, IEA
- CAGL0I05544g: acts upstream of or within, IEA

GO term: recombinational interstrand cross-link repair
Removal of a DNA interstrand crosslink (a covalent attachment of DNA bases on opposite strands of the DNA) and restoration of the DNA by a mechanism that involves the exchange, reciprocal or nonreciprocal, of genetic material between the broken DNA molecule and a homologous DNA region.
Identifier: GO:0036298
Synonyms: recombination-dependent interstrand cross-link repair
Parent terms: is a recombinational repair; is a interstrand cross-link repair
